Pathway: PID_ARF6_TRAFFICKING_PATHWAY
Species: Rattus norvegicus
Database: MSigDB C2, Enrichment Map gene sets
Note: members projected from human orthologs

Genes (45):
Acap1, Adrb2, Agtr1a, Arf6, Asap2, Avpr2, Bin1, Cdh1, Cltc, Ctnna1, Ctnnb1, Ctnnd1, Dnm2, Ednrb, Exoc2, Exoc3, Exoc5, Exoc6, Exoc7, Il2ra, Ins2, Itga1, Itga11, Itga2, Itga3,
Itga4, Itga5, Itga6, Itga7, Itga8, Itga9, Itgav, Itgb1, Klc1, Mapk8ip3, Nme1, Pip5k1c, Pld1, Pld2, Rala, Scamp2, Slc2a4, Spag9, Tshr, Vamp3
